Organism: Drosophila melanogaster
Source: Alliance of Genome Resources disease annotations
Evidence codes: IEA electronic annotation

Associated genes (1):
- LUBEL (Linear Ubiquitin E3 ligase): implicated via orthology, IEA based on RNF31 (Hsa)

Disease: immunodeficiency 115
A primary immunodeficiency disease that is characterized by the onset of symptoms of immune dysregulation in early infancy and that has material basis in homozygous or compound heterozygous mutation in the RNF31 gene on chromosome 14q11.
Identifier: DOID:0061081
Synonyms: IMD115; immunodeficiency 115 with autoinflammation
Parent terms: is a autosomal recessive disease; is a Hereditary Autoinflammatory Diseases
